Organism: Mus musculus
Source: miEAA, NPInter mature

microRNAs (48):
mmu-miR-224-5p, mmu-miR-152-3p, mmu-miR-467h, mmu-miR-330-3p, mmu-miR-295-3p, mmu-miR-467e-3p, mmu-miR-1960, mmu-miR-1954, mmu-miR-301a-3p, mmu-miR-467b-3p, mmu-miR-216b-5p, mmu-miR-148b-3p, mmu-miR-466f-3p, mmu-miR-544-3p, mmu-miR-22-3p, mmu-miR-495-3p, mmu-miR-693-3p, mmu-miR-1839-3p, mmu-miR-673-3p, mmu-miR-382-3p, mmu-miR-350-3p, mmu-miR-759, mmu-miR-19a-3p, mmu-miR-721, mmu-miR-15a-3p,
mmu-miR-27a-3p, mmu-miR-3099-3p, mmu-miR-1192, mmu-miR-130a-3p, mmu-miR-130b-3p, mmu-miR-128-3p, mmu-miR-1943-5p, mmu-miR-188-3p, mmu-miR-181d-5p, mmu-miR-873a-5p, mmu-miR-328-3p, mmu-miR-532-3p, mmu-miR-301b-3p, mmu-miR-148a-3p, mmu-miR-20b-3p, mmu-miR-7a-1-3p, mmu-miR-324-3p, mmu-miR-19b-3p, mmu-miR-27b-3p, mmu-miR-345-3p, mmu-miR-669h-3p, mmu-miR-6395, mmu-miR-466i-3p

microRNA set: Arl6ip1
